# PMC7299312-pgen.1008601.s013.xlsx-Endo IV UP All treatments-Unnamed 14

Organism: Homo sapiens
Source: Enrichr library Rummagene signatures
Set type: gene sets mined from supplementary tables of open-access papers
Resource: https://rummagene.com/

Labelled up (17):
ORMDL2, TCEAL3, ASAH1, F10, GRN, TMEM14A, ENOX2, GHR, MRPS28, BASP1, ARHGAP28, MYADM, TCEAL5, RASAL2, PDE7B, GLB1, CTSB

Study: PMC7299312
